# mitochondrial pyruvate carrier complex

Organism: Mus musculus
Source: Gene Ontology annotations
Aspect: cellular component
Evidence codes: IEA electronic annotation; ISO sequence orthology

An inner mitochondrial protein carrier capable of transporting pyruvate into the mitochondrion.

Genes annotated directly (1):
- Mpc2 (mitochondrial pyruvate carrier 2): part of, IEA; ISO

Identifier: GO:7770001
Parent terms: is a inner mitochondrial membrane protein complex; is a transmembrane transporter complex
